Compound: STREPTONIGRIN
Species: Homo sapiens
Database: DGIdb

Targets (20):
- SMAD3 (SMAD family member 3): DTC
- NFE2L2 (NFE2 like bZIP transcription factor 2): DTC
- FEN1 (flap structure-specific endonuclease 1): DTC
- POLH (DNA polymerase eta): DTC
- KDM4A (lysine demethylase 4A): DTC
- VDR (vitamin D receptor): DTC
- POLB (DNA polymerase beta): DTC
- USP1 (ubiquitin specific peptidase 1): DTC
- PADI2 (peptidyl arginine deiminase 2): DTC
- ATAD5 (ATPase family AAA domain containing 5): DTC
- ATM (ATM serine/threonine kinase): DTC
- ATXN2 (ataxin 2): DTC
- BLM (BLM RecQ like helicase): DTC
- TP53 (tumor protein p53): NCI
- L3MBTL1 (L3MBTL histone methyl-lysine binding protein 1): DTC
- IDH1 (isocitrate dehydrogenase (NADP(+)) 1): DTC
- POLK (DNA polymerase kappa): DTC
- PADI4 (peptidyl arginine deiminase 4): DTC
- POLI (DNA polymerase iota): DTC
- MAPT (microtubule associated protein tau): DTC
